# gap junction hemi-channel activity (GO:0055077)

Organism: Caenorhabditis elegans
Source: WormEnrichr library GO Molecular Function 2018
Set type: genes annotated to a Gene Ontology molecular function

Genes (16):
eat-5 inx-10 inx-11 inx-12 inx-14 inx-16 inx-17 inx-19 inx-2 inx-3 inx-5 inx-6 inx-7 inx-8 unc-7 unc-9
